# regulation of skeletal muscle satellite cell proliferation

Organism: Danio rerio
Source: Gene Ontology annotations
Aspect: biological process
Evidence codes: IBA biological aspect of ancestor

Any process that modulates the frequency, rate or extent of skeletal muscle satellite cell proliferation.

Genes annotated directly (1):
- pparda (peroxisome proliferator-activated receptor delta a): involved in, IBA

Identifier: GO:0014842
Parent terms: is a regulation of skeletal muscle cell proliferation
Regulates: regulates skeletal muscle satellite cell proliferation
